Organism: Homo sapiens
Source: singleCellBase
Tissue: Blood

Markers, PMID 33296686 (2):
MX1, OAS1

Cell type: Type-i interferon response, Blood
Papers: Low-Avidity CD4 + T Cell Responses to SARS-CoV-2 in Unexposed Individuals and Humans with Severe COVID-19
